GO term: FAD binding
Species: Sus scrofa
Database: Gene Ontology annotations
Description: Binding to the oxidized form, FAD, of flavin-adenine dinucleotide, the coenzyme or the prosthetic group of various flavoprotein oxidoreductase enzymes.
Identifier: GO:0071949
Synonyms: oxidized flavin adenine dinucleotide binding; oxidized flavine-adenine dinucleotide binding
Parent terms: is a flavin adenine dinucleotide binding
Aspect: molecular function
Evidence codes: IBA biological aspect of ancestor; IEA electronic annotation; IMP mutant phenotype; ISS sequence or structural similarity

Genes annotated directly (3):
- CYB5R3 (cytochrome b5 reductase 3): enables, IMP PMID:10082957; IMP PMID:11574067; IBA; IEA
- CRY2 (cryptochrome circadian regulator 2): enables, IBA; IEA
- MMACHC (metabolism of cobalamin associated C): enables, IBA; IEA

Genes annotated directly: enables, IBA (6):
AIFM1, CRY1, MTHFR, SQOR, PRODH2, CYB5R1

Genes annotated directly: enables, IEA (23):
- ACOX1 (acyl-CoA oxidase 1)
- ACOX2 (acyl-CoA oxidase 2)
- ACOX3 (acyl-CoA oxidase 3, pristanoyl)
- ACOXL (acyl-CoA oxidase like)
- AOX1 (aldehyde oxidase 1)
- AOX2 (aldehyde oxidase 2)
- AOX4 (aldehyde oxidase 4)
- COQ6 (coenzyme Q6, monooxygenase)
- D2HGDH (D-2-hydroxyglutarate dehydrogenase)
- DAO (D-amino acid oxidase)
- DHCR24 (24-dehydrocholesterol reductase)
- ERO1A (endoplasmic reticulum oxidoreductase 1 alpha)
- ERO1B (endoplasmic reticulum oxidoreductase 1 beta)
- GULO (gulonolactone (L-) oxidase)
- KDM1B (lysine demethylase 1B)
- LDHD (lactate dehydrogenase D)
- MICAL1 (microtubule associated monooxygenase, calponin and LIM domain containing 1)
- MICAL3 (microtubule associated monooxygenase, calponin and LIM domain containing 3)
- MTRR (5-methyltetrahydrofolate-homocysteine methyltransferase reductase)
- NDOR1 (NADPH dependent diflavin oxidoreductase 1)
- PCYOX1 (prenylcysteine oxidase 1)
- STEAP4 (STEAP4 metalloreductase)
- XDH (xanthine dehydrogenase)

Genes annotated directly: enables, IEA; ISS (5):
DDO, CYBB, KMO, DUOX1, TXNRD1
